Organism: Caenorhabditis elegans
Source: Alliance of Genome Resources disease annotations
Evidence codes: IEA electronic annotation

Associated genes (2):
- bcmo-1 (Beta,beta-carotene 9',10'-oxygenase): implicated via orthology, IEA based on BCO1 (Hsa)
- bcmo-2 (Beta,beta-carotene 9',10'-oxygenase): implicated via orthology, IEA based on BCO1 (Hsa)

Disease: carotenemia
An acquired metabolic disease that is characterized by yellow-orange skin pigmentation due to high levels of carotene in blood.
Identifier: DOID:9969
Synonyms: hypercarotinemia
Parent terms: is a acquired metabolic disease
